Organism: Candida dubliniensis CD36
Source: Gene Ontology annotations
Aspect: biological process
Evidence codes: IEA electronic annotation

Genes annotated directly (1):
- NAM7 (ATP-dependent RNA helicase): acts upstream of or within, IEA

GO term: regulation of mRNA stability involved in response to oxidative stress
A process of regulation of mRNA stability that is involved in a response to oxidative stress.
Identifier: GO:2000815
Parent terms: is a regulation of mRNA stability involved in response to stress; part of response to oxidative stress
